# decreased circulating alanine transaminase level

Organism: Mus musculus
Source: Mouse Genome Informatics, Mammalian Phenotype annotations of single-gene genotypes

decreased concentration in the blood of the enzyme which transfers amino groups from l-alanine to 2 ketoglutarate, or the reverse (from l-glutamate to pyruvate); serum concentration is increased in viral hepatitis and myocardial infarction

Genes whose perturbation gives this phenotype (85):
- Abhd17c (abhydrolase domain containing 17C): Abhd17c<em1(IMPC)Mbp>/Abhd17c<em1(IMPC)Mbp>
- Agpat3 (1-acylglycerol-3-phosphate O-acyltransferase 3): Agpat3<tm1a(EUCOMM)Wtsi>/Agpat3<+>
- Agtr2 (angiotensin II receptor, type 2): Agtr2<tm1a(EUCOMM)Wtsi>/Agtr2<tm1a(EUCOMM)Wtsi>
- Amfr (autocrine motility factor receptor): Amfr<tm1a(KOMP)Wtsi>/Amfr<tm1a(KOMP)Wtsi>
- Ano3 (anoctamin 3): Ano3<em2(IMPC)Mbp>/Ano3<em2(IMPC)Mbp>
- Asl (argininosuccinate lyase): Asl<tm1Brle>/Asl<tm1Brle> PMID:22081021
- Atp5if1 (ATP synthase inhibitory factor subunit 1): Atp5if1<tm1a(EUCOMM)Wtsi>/Atp5if1<tm1a(EUCOMM)Wtsi>
- Baz2b (bromodomain adjacent to zinc finger domain, 2B): Baz2b<em1Hzhu>/Baz2b<em1Hzhu> PMID:35090595
- C3 (complement component 3): C3<tm1Crr>/C3<tm1Crr> PMID:19620784
- Camk1 (calcium/calmodulin-dependent protein kinase I): Camk1<tm2b(EUCOMM)Hmgu>/Camk1<tm2b(EUCOMM)Hmgu>
- Casp8 (caspase 8): Casp8<em1Hbz>/Casp8<em1Hbz> PMID:35064213
- Ccr2 (C-C motif chemokine receptor 2): Ccr2<tm1Mae>/Ccr2<tm1Mae> PMID:31813573
- Chd7 (chromodomain helicase DNA binding protein 7): Chd7<tm2a(EUCOMM)Wtsi>/Chd7<+> PMID:36232804
- Chdh (choline dehydrogenase): Chdh<tm1b(KOMP)Mbp>/Chdh<tm1b(KOMP)Mbp>
- Cnpy2 (canopy FGF signaling regulator 2): Cnpy2<tm1.2Zhli>/Cnpy2<tm1.2Zhli> PMID:28869608
- Cog2 (component of oligomeric golgi complex 2): Cog2<tm1a(KOMP)Wtsi>/Cog2<+>
- Dbn1 (drebrin 1): Dbn1<tm1a(KOMP)Wtsi>/Dbn1<tm1a(KOMP)Wtsi>
- Dusp1 (dual specificity phosphatase 1): Dusp1<tm1(KOMP)Wtsi>/Dusp1<tm1(KOMP)Wtsi>
- Eif4e3 (eukaryotic translation initiation factor 4E member 3): Eif4e3<tm1a(KOMP)Wtsi>/Eif4e3<tm1a(KOMP)Wtsi>
- Esco1 (establishment of sister chromatid cohesion N-acetyltransferase 1): Esco1<tm1(KOMP)Wtsi>/Esco1<tm1(KOMP)Wtsi>
- Fasl (Fas ligand): Fasl<gld>/Fasl<gld> PMID:16118350
- Fbrs (fibrosin): Fbrs<em1(IMPC)J>/Fbrs<+>
- Fbxo42 (F-box protein 42): Fbxo42<em1(IMPC)J>/Fbxo42<+>
- Fcmr (Fc fragment of IgM receptor): Fcmr<tm1.2Khl>/Fcmr<tm1.2Khl> PMID:21613257
- Fkbp9 (FK506 binding protein 9): Fkbp9<tm1a(EUCOMM)Hmgu>/Fkbp9<tm1a(EUCOMM)Hmgu>
- Foxn1 (forkhead box N1): Foxn1<nu>/Foxn1<nu> PMID:9820556
- Fto (FTO alpha-ketoglutarate dependent dioxygenase): Fto<tm1a(EUCOMM)Wtsi>/Fto<tm1a(EUCOMM)Wtsi>
- Ftsj1 (FtsJ RNA 2'-O-methyltransferase 1): Ftsj1<tm1b(EUCOMM)Wtsi>/Y
- G0s2 (G0/G1 switch gene 2): G0s2<tm1(KOMP)Vlcg>/G0s2<tm1(KOMP)Vlcg> PMID:24194501
- Gena382: Gena382/Gena382<+>
- Ide (insulin degrading enzyme): Ide<tm1a(EUCOMM)Wtsi>/Ide<tm1a(EUCOMM)Wtsi>
- Kazn (kazrin, periplakin interacting protein): Kazn<tm1a(EUCOMM)Wtsi>/Kazn<tm1a(EUCOMM)Wtsi>
- Kctd9 (potassium channel tetramerisation domain containing 9): Kctd9<em1Beij>/Kctd9<em1Beij> PMID:31024568
- Kif21b (kinesin family member 21B): Kif21b<tm1a(KOMP)Wtsi>/Kif21b<tm1a(KOMP)Wtsi>
- Kmt5b (lysine methyltransferase 5B): Kmt5b<tm1a(KOMP)Wtsi>/Kmt5b<+>
- Ldha (lactate dehydrogenase A): Ldha<tm1a(EUCOMM)Wtsi>/Ldha<+>
- Lhfpl4 (lipoma HMGIC fusion partner-like protein 4): Lhfpl4<em1(IMPC)H>/Lhfpl4<+>
- Lrig1 (leucine-rich repeats and immunoglobulin-like domains 1): Lrig1<tm1a(EUCOMM)Wtsi>/Lrig1<tm1a(EUCOMM)Wtsi> PMID:24652767
- Ltbp1 (latent transforming growth factor beta binding protein 1): Ltbp1<tm1a(EUCOMM)Wtsi>/Ltbp1<tm1a(EUCOMM)Wtsi>
- Lyplal1 (lysophospholipase-like 1): Lyplal1<em1Espel>/Lyplal1<em1Espel> PMID:36748836
- Macroh2a1 (macroH2A.1 histone): Macroh2a1<tm1.1Oxbo>/Macroh2a1<tm1.1Oxbo> PMID:31439048
- Mcm10 (minichromosome maintenance 10 replication initiation factor): Mcm10<tm1(NCOM)Cmhd>/Mcm10<+>
- Mocos (molybdenum cofactor sulfurase): Mocos<em2(IMPC)Ics>/Mocos<em2(IMPC)Ics> PMID:35372998
- Ms4a7 (membrane-spanning 4-domains, subfamily A, member 7): Ms4a7<em1.1Jddl>/Ms4a7<em1.1Jddl> PMID:38478630
- Msmp (microseminoprotein, prostate associated): Msmp<em1Jzx>/Msmp<em1Jzx> PMID:31813573
- Mtarc1 (mitochondrial amidoxime reducing component 1): Mtarc1<tm1.1Vlcg>/Mtarc1<tm1.1Vlcg> PMID:38437227
- Mtfmt (mitochondrial methionyl-tRNA formyltransferase): Mtfmt<em1Heb>/Mtfmt<+> PMID:36983072
- Myd88 (myeloid differentiation primary response gene 88): Myd88<tm1Hlz>/Myd88<tm1Hlz> PMID:22586041
- Nf1 (neurofibromin 1): Nf1<tm1a(KOMP)Wtsi>/Nf1<+>
- Nmi (N-myc (and STAT) interactor): Nmi<em1Hhl>/Nmi<em1Hhl> PMID:29038465
- Nos1ap (nitric oxide synthase 1 (neuronal) adaptor protein): Nos1ap<tm1b(KOMP)Wtsi>/Nos1ap<tm1b(KOMP)Wtsi>
- Nos2 (nitric oxide synthase 2, inducible): Nos2<tm1Lau>/Nos2<tm1Lau> PMID:19443702
- Nr2c2 (nuclear receptor subfamily 2, group C, member 2): Nr2c2<tm1Amj>/Nr2c2<tm1Amj> PMID:20864514
- Nudt16l1 (nudix hydrolase 16 like 1): Nudt16l1<em1(IMPC)J>/Nudt16l1<em1(IMPC)J>
- Pde10a (phosphodiesterase 10A): Pde10a<tm1Smsh>/Pde10a<tm1Smsh> PMID:24101672
- Pex3 (peroxisomal biogenesis factor 3): Pex3<tm1a(EUCOMM)Wtsi>/Pex3<tm1a(EUCOMM)Wtsi>
- Phactr1 (phosphatase and actin regulator 1): Phactr1<em1(IMPC)Mbp>/Phactr1<em1(IMPC)Mbp>
- Pik3cg (phosphatidylinositol-4,5-bisphosphate 3-kinase catalytic subunit gamma): Pik3cg<tm1a(EUCOMM)Wtsi>/Pik3cg<tm1a(EUCOMM)Wtsi>
- Prf1 (perforin 1 (pore forming protein)): Prf1<tm1Tsc>/Prf1<tm1Tsc> PMID:9820556
- Prss3b (serine protease 3B): Prss3b<tm1b(KOMP)Wtsi>/Prss3b<tm1b(KOMP)Wtsi>
- Ptpn11 (protein tyrosine phosphatase, non-receptor type 11): Ptpn11<tm1.1Ics>/Ptpn11<+> PMID:25288766
- Rasal3 (RAS protein activator like 3): Rasal3<tm1.1Fuj>/Rasal3<tm1.1Fuj> PMID:25652366
- Rhbg (Rh family B glycoprotein): Rhbg<em1(IMPC)Hmgu>/Rhbg<em1(IMPC)Hmgu>
- S100a16 (S100 calcium binding protein A16): S100a16<em1.1Gpt>/S100a16<+> PMID:35914619
- Sar1b (secretion associated Ras related GTPase 1B): Sar1b<tm1a(EUCOMM)Wtsi>/Sar1b<+>
- Setd1a (SET domain containing 1A): Setd1a<tm1a(EUCOMM)Wtsi>/Setd1a<+>
- Sik3 (SIK family kinase 3): Sik3<tm1Htake>/Sik3<tm1Htake> PMID:22662228
- Slc25a21 (solute carrier family 25 (mitochondrial oxodicarboxylate carrier), member 21): Slc25a21<tm1a(KOMP)Wtsi>/Slc25a21<tm1a(KOMP)Wtsi>
- Snx5 (sorting nexin 5): Snx5<tm1a(KOMP)Wtsi>/Snx5<tm1a(KOMP)Wtsi>
- Sptbn1 (spectrin beta, non-erythrocytic 1): Sptbn1<tm1a(EUCOMM)Wtsi>/Sptbn1<+>
- St18 (suppression of tumorigenicity 18): St18<tm1a(KOMP)Wtsi>/St18<tm1a(KOMP)Wtsi>
- Syngr2 (synaptogyrin 2): Syngr2<em1(IMPC)J>/Syngr2<em1(IMPC)J>
- Tbc1d10a (TBC1 domain family, member 10a): Tbc1d10a<tm2a(EUCOMM)Wtsi>/Tbc1d10a<tm2a(EUCOMM)Wtsi> PMID:24652767
- Tcra-J (T cell receptor alpha, joining region): Tcra-J<tm1Tgi>/Tcra-J<tm1Tgi> PMID:16118350
- Tlr2 (toll-like receptor 2): Tlr2<tm1Aki>/Tlr2<tm1Aki> PMID:16118350
- Tlr4 (toll-like receptor 4): Tlr4<Lps-d>/Tlr4<Lps-d> PMID:15996225; Tlr4<lps-del>/Tlr4<lps-del> PMID:15996225
- Tmprss15 (transmembrane protease, serine 15): Tmprss15<tm1a(KOMP)Wtsi>/Tmprss15<tm1a(KOMP)Wtsi>
- Tnfrsf1a (tumor necrosis factor receptor superfamily, member 1a): Tnfrsf1a<tm1Blt>/Tnfrsf1a<tm1Blt> PMID:9820556
- Trim27 (tripartite motif-containing 27): Trim27<tm1Sis>/Trim27<tm1Sis> PMID:24144979
- Trmt10a (tRNA methyltransferase 10A): Trmt10a<tm1a(EUCOMM)Wtsi>/Trmt10a<tm1a(EUCOMM)Wtsi>
- Ufl1 (UFM1 specific ligase 1): Ufl1<tm1a(EUCOMM)Wtsi>/Ufl1<+>
- Usp12 (ubiquitin specific peptidase 12): Usp12<tm1a(EUCOMM)Hmgu>/Usp12<tm1a(EUCOMM)Hmgu>
- Zfp532 (zinc finger protein 532): Zfp532<em1(IMPC)J>/Zfp532<+>
- Zkscan14 (zinc finger with KRAB and SCAN domains 14): Zkscan14<tm1a(EUCOMM)Wtsi>/Zkscan14<+>
- Zmynd12 (zinc finger, MYND domain containing 12): Zmynd12<em1(IMPC)J>/Zmynd12<em1(IMPC)J>

Identifier: MP:0002942
Synonyms: reduced circulating alanine transaminase level
Parent terms: is a abnormal circulating alanine transaminase level; is a decreased circulating enzyme level
